Compound: AZD-1080
Species: Homo sapiens
Database: Probes & Drugs

Targets (17):
- CAMK2A (calcium/calmodulin dependent protein kinase II alpha): biochemical pActivity 5.2
- CAMK2G (calcium/calmodulin dependent protein kinase II gamma): biochemical pActivity 5.3
- CDK1 (cyclin dependent kinase 1): biochemical pActivity 5.7
- CDK2 (cyclin dependent kinase 2): biochemical pActivity 6.0
- CDK5 (cyclin dependent kinase 5): biochemical pActivity 6.4
- CDK7 (cyclin dependent kinase 7): biochemical pActivity 6.0
- CLK4 (CDC like kinase 4): biochemical pActivity 5.6
- DYRK1B (dual specificity tyrosine phosphorylation regulated kinase 1B): biochemical pActivity 6.0
- DYRK3 (dual specificity tyrosine phosphorylation regulated kinase 3): biochemical pActivity 6.0
- GSK3A (glycogen synthase kinase 3 alpha): inhibitor; drug target
- GSK3B (glycogen synthase kinase 3 beta): biochemical pActivity 7.26; cellular pActivity 7.51
- MARK2 (microtubule affinity regulating kinase 2): biochemical pActivity 5.4
- MINK1 (misshapen like kinase 1): biochemical pActivity 5.2
- PIM3 (Pim-3 proto-oncogene, serine/threonine kinase): biochemical pActivity 5.4
- PRKD2 (protein kinase D2): biochemical pActivity 5.1
- SGK2 (serum/glucocorticoid regulated kinase 2): biochemical pActivity 5.5
- STK17A (serine/threonine kinase 17a): biochemical pActivity 6.3
